# zygotic determination of anterior/posterior axis embryo

Organism: Homo sapiens
Source: miEAA, miRPathDB GO Biological process mature

microRNAs (1):
- hsa-miR-181a-2-3p
